# Megalencephalic leukoencephalopathy with subcortical cysts

Organism: Homo sapiens
Source: Orphanet rare diseases and associated genes

A form of leukodystrophy that is characterized by infantile-onset macrocephaly, often with mild neurologic signs at presentation (such as mild motor delay), which worsen with time, leading to poor ambulation, falls, ataxia, spasticity, increasing seizures and cognitive decline. Brain magnetic resonance imaging reveals diffusely abnormal and mildly swollen white matter as well as subcortical cysts in the anterior temporal and frontoparietal regions.

Associated genes (4):
- AQP4 (aquaporin 4): disease-causing germline mutation(s), PMID:37143309
- GPRC5B (G protein-coupled receptor class C group 5 member B): disease-causing germline mutation(s), PMID:37143309
- HEPACAM (hepatic and glial cell adhesion molecule): disease-causing germline mutation(s), PMID:20301707
- MLC1 (modulator of VRAC current 1): disease-causing germline mutation(s), PMID:20301707

Identifier: ORPHA:2478
Parent terms: is a Leukodystrophy
